# Di Guglielmo's syndrome

Organism: Homo sapiens
Source: Enrichr library Rare Diseases AutoRIF ARCHS4 Predictions
Set type: genes associated with a disease
Resource: https://amp.pharm.mssm.edu/geneshot/

Genes (200):
ABCA7, ADAM8, ADCY7, ADGRE2, ADGRE5, ANXA11, AOAH, AP5B1, APBB1IP, APOBR, ARAP1, ARHGAP27, ARHGAP30, ARHGAP4, ARHGAP45, ARHGEF1, ARHGEF2, ARPC1B, ARRB2, BCL3, BTK, CCND3, CD4, CEBPB, CHST11,
CLASRP, CLCN7, CORO1A, CREG1, CRTC2, CSF2RB, CSK, CTDSP1, CTSA, CYBA, CYTH1, CYTH4, DENND4B, DNM2, DOCK2, DOK3, DPP7, EFHD2, EHBP1L1, EHD1, ELF4, ELL, EML3, FBRS, FCGRT,
FERMT3, FGR, FMNL1, FURIN, GAK, GBP2, GMIP, GNAI2, GPSM3, GRAMD1A, GRK2, GRK6, GRN, HCK, HCLS1, HLA-A, HLA-B, HLA-E, IKBKG, IKZF1, IL10RA, IL17RA, IL6R, IRF5, ISY1-RAB43,
ITGAX, KHNYN, KLF13, LAPTM5, LCP1, LCP2, LGALS9, LILRB2, LILRB3, LITAF, LRCH4, LRP10, LSP1, LYN, MAN2B1, MAP2K3, MAP3K11, MAPKAPK2, MCL1, MGAT1, MOB3C, MPP1, MSN, MYD88, MYO1F,
MYO1G, MYO9B, NADK, NBEAL2, NCF1, NCF2, NCF4, NCKAP1L, NCOA4, NFKB2, NINJ1, NLRC5, NOD2, NRROS, NUCB1, OAZ1, OGFR, OSCAR, PACSIN2, PARP10, PARVG, PBX2, PIK3AP1, PIK3CD, PIK3R5,
PILRA, PIM3, PLCB2, PLEKHO2, PPP1R18, PPP6R1, PRKCD, PRMT2IP, PTK2B, PTPN6, R3HDM4, RAB35, RAB5C, RAC2, RAPGEF1, RASSF5, RELB, RELT, RHOG, RIN3, RNF19B, RPS6KA1, SBNO2, SECTM1, SEPTIN9,
SH3BP1, SHKBP1, SIGLEC9, SIPA1, SLC15A3, SMAP2, SPI1, STAT5A, STAT5B, STAT6, STK40, STX11, STXBP2, SUN2, SYK, TAGLN2, TAP1, TBXAS1, TCIRG1, TGFB1, TGOLN2, THEMIS2, TICAM1, TLN1, TLR2,
TMBIM1, TMC6, TMEM127, TMEM140, TNFAIP2, TNFRSF14, TNFRSF1A, TNFRSF1B, TNIP1, TOM1, TPP1, TRIM25, TYK2, TYMP, UBA7, UNC13D, UNC93B1, USF2, VASP, VSIR, WAS, WDR81, WIPF1, ZC3H12A, ZYX
